# rosacea

Organism: Homo sapiens
Source: DISEASES (Jensen lab), knowledge channel; confidence from 1 to 5

A cutaneous disorder primarily of convexities of the central part of the FACE, such as FOREHEAD; CHEEK; NOSE; and CHIN. It is characterized by FLUSHING; ERYTHEMA; EDEMA; RHINOPHYMA; papules; and ocular symptoms. It may occur at any age but typically after age 30. There are various subtypes of rosacea: erythematotelangiectatic, papulopustular, phymatous, and ocular (National Rosacea Society's Expert Committee on the Classification and Staging of Rosacea, J Am Acad Dermatol 2002; 46:584-7).

Genes annotated directly: confidence 5, MedlinePlus (4):
HLA-DRB1 HLA-DQA1 GSTM1 HLA-DQB1

Identifier: DOID:8881
Synonyms: acne erythematosa; Acne Rosacea; acne roscea; Erythematotelangiectatic Rosacea; Granulomatous Rosacea; Ocular Rosacea
Parent terms: is a skin disease
